microRNA set: Evans Syndrome
Species: Homo sapiens
Database: miEAA, HMDD precursor

microRNAs (1):
hsa-mir-150
